Organism: Homo sapiens
Source: ChEA3 tissue library, upper GI
Content: genes co-expressed with the factor in samples of this tissue

Co-expressed genes (300):
GPR61, PPP1R14BP3, FAM27D1, RP11-567G24.1, RPL7P57, HNRNPA1P43, SSX6P, HTR5A, RPS15AP36, MTND5P24, NOL8P1, RP11-115A15.2, CTD-2282P23.1, KCNC3, CTDSPL2, ZNF863P, RP11-61G24.1, SAPCD1, CCDC192, RP11-111F16.2, PROX2, CD8B, RP11-195B21.3, CIMIP6, POP1,
CALCR, RPS20P1, SCML2P1, ATP1B1P1, CEMIP, FBXW8, RP11-423E7.1, PRKCH, RPL6P30, ETHE1, SPATA9, CTD-2013N17.1, SPRTN, ALPK2, H2BC17, AC108039.1, KRT8P45, RP11-173A6.2, OGFOD2, KRT8P37, AC108463.2, PMCH, RP11-311D14.1, RP13-177J6.3, ANP32CP,
ACSM1, CTC-281F24.5, SLC22A10, MFSD6, FAM174C, IFT70B, RP11-82O19.2, HBS1L, DDX3P1, PPP3R2, AC092641.2, DENND10P1, LSM3P4, MCIDAS, GUCY2D, RP3-348I23.3, ADAD2, RPL21P42, RP11-392O18.2, C1RL, RP11-342F17.1, LAMP5, RP11-178L8.4, RNF183, VSNL1,
PTGES3P1, SLC13A2, RP11-304F15.5, KDF1, RP11-210N13.1, BRME1, SH3GLB1, GRID2IP, RPSAP44, NPNT, KLHL2, ACACA, CENPCP1, ITGAD, AC245015.1, RP11-63K6.4, HOXB9, RP1-317E23.6, RP11-227H15.7, GABRR1, OR6C4, RP1-161C16.1, AC092638.1, CTD-3141N22.1, GS1-124K5.10,
DOCK11P1, IL9R, RP11-440K22.1, CTD-2315A10.2, RP11-93H12.3, CTD-2583A14.10, HLA-G, RP11-692M12.5, FTH1P16, CCT8P1, CD200R1L, AC009506.2, ABCF2P1, HNRNPA1P14, HMGN1P36, CH17-39B16.2, AC003682.17, FUNDC2P2, RP11-451O13.1, IL17RB, RPL21P129, XXBAC-BPG111L9.8, DHRS9, HOXB1, CTC-448F2.3,
GAPDHP39, UBE2D3P2, RP11-296O14.1, DUX4L26, CLCP2, CEP57L1P1, EEF1GP7, RP11-83J16.1, MTND5P2, STIL, CRB2, RPL23AP64, RPL21P109, ANGPT1, SLC25A15, RP11-678D18.1, RP11-1166P10.8, CTBP2P8, ADAM3B, OR10R1P, RP11-177C12.1, RPL7P26, DDX3X, RP11-134F2.7, ATP6V0A4,
MYBPC3, RP13-75G22.1, RP11-266K4.1, RPL12P33, RP11-432F4.2, NDC1, COL6A4P2, LOC102723475, GAPDHP60, ENTREP3, RPSAP55, S100A10, ZFP62, TEKT5, RP11-570P14.1, KTI12, UCK2, CDH16, KRT8P36, GNPDA1, RB1, PROP1, SLFNL1, POSTN, ETV3,
TENM3, RPL23AP58, RP11-317B17.3, TPT1P4, SHLD2, C14orf93, SH2D5, TAB3, C20orf204, ERBB2, MAP10, RNASEH1, YY2, KIF4A, WAPL, H3-7, ADAM20, HDAC11, AOPEP, GPSM2, URB1, CTC-260E6.2, MCUB, RP11-690G19.4, RABGAP1L,
TCEA1P2, NTSR1, CMBL, IRF5, TIAM1, CELSR1, ARHGAP4, PPARGC1B, STN1, NUP205, TTC6, AC092798.2, RPL35AP15, AC105399.2, CUX1, P2RY2, COBL, RP11-435F13.2, DNAJC13, ZNF732, RPSAP43, RIOX2, CCDC7, RP11-247I13.3, GPR55,
RP13-33H18.1, SHD, MMAA, SHC4, RPL35AP31, AL590235.1, GAPDHP1, COPS5, ZNF683, YWHAZP6, PYGL, PCOLCE2, EEF1A1P36, MTND4P15, CXXC5, EVX2, STEAP3, RP11-561B11.1, KHDC1, RP11-156G14.6, C22orf23, CFAP97, ARAP1, TMEM102, SLC25A39P1,
SPATA3, NECTIN1, IGHG4, KCTD15, LHX6, NPIPB6, NCR3LG1, ALDH4A1, PDZD2, ACADL, RPL29P19, PUSL1, ZBED1, SH3TC2, SMIM21, MYH8, AGO4, RP11-446E24.4, PDXK, C8orf76, RP11-234B24.6, RPL39P38, ANKHD1, AC010091.1, RPA4,
NDUFB4P1, KLHL9, CD164, POFUT1, RPS26P6, VXN, RP13-140E4.1, GALNT10, NXT1P1, MYL12BP2, AL590762.7, MIP, ZNF808, LBX2, RP11-69M1.4, TIGIT, GCM2, PRR7, IL1RAP, DDO, TTLL11, EEF1B2P6, RBM44, PDF, RPL9P31

Transcription factor: ZNF658 (zinc finger protein 658)
